# PMC7454314-supplementary File S2 (Degs) bbaa173.xlsx-Down Regulated-SHOB

Organism: Homo sapiens
Source: Enrichr library Rummagene signatures
Set type: gene sets mined from supplementary tables of open-access papers
Resource: https://rummagene.com/

Labelled down (361):
SNN, LAMP3, GPR171, MED28, CDKN2D, ELF1, WTAP, TPSAB1, NSMAF, CA4, B3GNT8, PELI1, KCNH2, ACOT9, MGAM, TXNRD1, SLAMF9, IRAK2, TMEM120A, ADAM19, PHC2, ETS2, TNFRSF9, SP140L, DNASE1L3,
ICAM1, MARCKSL1, CBFA2T3, YPEL3, MTHFS, BMP6, GPR183, SLC3A2, KLF9, SLC7A11, LRG1, ENTPD1, S100A9, KLF10, TMEM140, ASPRV1, FFAR2, PIK3R5, AOC1, CLEC4A, NFKBIZ, GAB2, ADGRG3, ST8SIA4, PROK2,
SP140, ZFAND2A, STX3, DDIT3, PSG9, TMEM154, KLF2, DUSP6, GCLM, PDE4B, FCGR3A, RALB, NUP98, RFFL, ADORA2A, FSCN1, LRP10, RIPK2, CIDEA, PGLYRP1, FRAT2, SEC14L1, CXCL2, ALOX12B, FHL3,
IER2, SMIM29, CORO1A, SLC7A5, ANTXR2, SLC16A10, ISG20, SAMSN1, UPB1, PSG4, ELF4, NBN, NCF2, IL6R, NCF1C, CSF2RB, TRIB3, TNFAIP3, SNRK, HBP1, LPCAT1, ORM2, PDLIM7, ALDOC, CHMP2A,
RNASE1, LYRM1, PSG1, CCL4, CCL3L3, CCL26, VEGFA, RGS2, SPINK1, PIM1, TMEM38B, EIF4E3, CEACAM1, PELI2, MSRB1, DUSP16, CISH, IRF2BP2, RNF19B, JARID2, CXCR1, TPSB2, RFTN1, H2AC18, RNASE6,
TNFSF14, SPAG9, PLEKHO1, RASSF5, CD55, MTERF1, SIGLEC14, CD300LB, JAK1, TBC1D7, PHF20L1, TAGAP, SRXN1, HDC, TMEM167B, CCL4L1, H3-5, HCAR1, PSG3, FGL2, SERPINB1, CCL24, GRAMD1A, CSF1, IFITM2,
MARCKS, RASSF2, RP2, NKG7, MMP10, NOTCH1, TANK, H2AC20, ZHX2, CKLF, GABARAPL2, SPACDR, PLEK, CRYAB, PHACTR1, HIP1, FGD4, CRLF2, SOD2, BIRC3, IL3RA, SMAP2, SERPINA1, TMEM158, GPBP1,
BTG1, PRR5L, CDKN1A, PRG2, CHST15, MAT2B, CCL3L1, PSG7, ETS1, PRR7, PLAU, INPP5A, GPR42, ZFAND6, CSF2RA, IRS2, RPS27A, FRAT1, COL8A1, DCUN1D3, ITPRIP, IFITM3, OLIG2, PTEN, SOCS3,
CAMK1, CCL1, KRT23, CPD, BID, IL18RAP, PTPN7, CCNA1, CDA, LCP2, CCL17, MBOAT7, TFIP11, SLC15A4, FCGR3B, CD48, ARHGAP45, FPR1, CEACAM7, CMTM6, SLC43A2, CXCL1, ADGRE5, CDC42, NINJ1,
CLEC4D, DDIT4, FCGR2A, H2BC5, FURIN, RELB, CCL18, CXCR2, HCAR2, TMEM71, S100A8, RUNX3, MAMLD1, IL1R2, PRICKLE1, NAMPT, TGM2, CYTIP, GAPT, WWP2, USP10, CMTM2, LILRA5, MMP12, H2BC13,
CPA3, CCL3, RPL10A, PTP4A3, CHST7, H2AC19, NDRG1, IL18R1, HOXA5, F5, TREML2, FNIP1, SH2D3C, CARD19, IL1RN, GADD45B, PLK3, SIPA1L1, NCF1B, CLDN14, ZNF467, SNX8, LAMB3, ITM2B, ASAH1,
PPIF, MFGE8, TMIGD3, ARAP3, CD300A, ATG2A, CYFIP2, PTGES, ZDHHC18, IFITM1, SMOX, CCL22, TPST1, PIM2, PPP1R15A, EDN1, MOB3A, GAB4, PRKCB, PADI4, RMND5A, CST7, RPS17, CD63, TFPI,
KCNJ15, PSG8, TRIB1, CYSTM1, EBI3, CCR7, RIPOR2, SIGLEC5, UBALD2, H3-3A, CRISPLD2, RIT1, TNIP1, H2AC8, SLC44A1, TKTL1, ADM, ADAM8, ADORA3, CLEC4E, CXCL3, IRAK3, CCL4L2, ABTB1, RGS18,
CEACAM6, GPR132, PSG6, ADGRE2, CNN2, GPX3, SINHCAF, ADGRG5, RAB33A, IER3, OLIG1, TTPAL, SELL, QPCT, TNFRSF1B, CXCR4, CEBPE, ANGPTL4, PRSS33, OSM, H2AC4, G0S2, TNFAIP6, CEACAM5, PRKAG2,
FLOT1, RFLNB, LTB, HCAR3, PAG1, NFIL3, ORM1, NLRP3, TREM1, FFAR3, NCF1

Study: PMC7454314
